lactation
Homo sapiens, miEAA, miRPathDB GO Biological process mature

microRNAs (9):
hsa-miR-125b-5p, hsa-miR-34b-5p, hsa-miR-125a-5p, hsa-miR-9-5p, hsa-miR-199a-5p, hsa-miR-625-3p, hsa-miR-205-5p, hsa-miR-146a-5p, hsa-miR-206
